Organism: Macaca mulatta
Source: Gene Ontology annotations
Aspect: biological process
Evidence codes: IEA electronic annotation

Genes annotated directly (3):
- NCKAP1L (NCK associated protein 1 like): involved in, IEA
- SOX13 (SRY-box transcription factor 13): involved in, IEA
- SOX4 (SRY-box transcription factor 4): involved in, IEA

GO term: positive regulation of gamma-delta T cell differentiation
Any process that activates or increases the frequency, rate or extent of gamma-delta T cell differentiation.
Identifier: GO:0045588
Synonyms: positive regulation of gamma-delta T lymphocyte differentiation; positive regulation of gamma-delta T-cell differentiation; positive regulation of gamma-delta T-lymphocyte differentiation; up regulation of gamma-delta T cell differentiation; up-regulation of gamma-delta T cell differentiation; upregulation of gamma-delta T cell differentiation
Parent terms: is a positive regulation of T cell differentiation; is a regulation of gamma-delta T cell differentiation; is a positive regulation of gamma-delta T cell activation
Regulates: positively regulates gamma-delta T cell differentiation
